Disease: Adams-Oliver syndrome 3
Species: Rattus norvegicus
Database: Rat Genome Database disease ontology annotations
Description: An Adams-Oliver syndrome that has material basis in heterozygous mutation in the RBPJ gene on chromosome 4p15.2.
Identifier: DOID:0061179
Synonyms: AOS3; RBPJ-related condition
Parent terms: is a autosomal dominant disease; is a Adams-Oliver syndrome
Evidence codes: ISO sequence orthology

Genes annotated directly (1):
- Rbpj (recombination signal binding protein for immunoglobulin kappa J region): ISO from OMIM; ISO from ClinVar PMID:25741868
